# c1b

Organism: Homo sapiens
Source: Harmonizome dataset GeneRIF Biological Term Annotations
Set type: biological term
Association: gene-biological term associations from literature-supported statements describing functions of genes
Measurement: association by literature curation

Genes (7):
PRKCE, PKD2, PRKCG, PRKCA, PRKCD, ARF1, VAV1
